GO term: gastrulation with mouth forming second
Species: Xenopus tropicalis
Database: Gene Ontology annotations
Description: A gastrulation process in which the initial invagination becomes the anus and the mouth forms second.
Identifier: GO:0001702
Synonyms: deuterostomic gastrulation
Parent terms: is a gastrulation
Child terms with annotated genes: involution involved in gastrulation with mouth forming second (3)
Aspect: biological process
Evidence codes: IEA electronic annotation; IMP mutant phenotype; ISS sequence or structural similarity

Genes annotated directly (63):
- acbd6 (acyl-CoA binding domain containing 6): acts upstream of or within, IMP PMID:17112317
- arid4a (AT-rich interaction domain 4A): acts upstream of or within, IMP PMID:17112317
- atosa (atos homolog A): acts upstream of or within, IMP PMID:17112317
- calhm2 (calcium homeostasis modulator 2): acts upstream of or within, IMP PMID:17112317
- cbx1 (chromobox 1): acts upstream of or within, IMP PMID:17112317
- ccdc174 (coiled-coil domain containing 174): acts upstream of or within, IMP PMID:17112317
- cdh3 (cadherin 3): acts upstream of or within, IMP PMID:17112317
- cdk2ap2 (cyclin-dependent kinase 2 associated protein 2): acts upstream of or within, IMP PMID:17112317
- cers2 (ceramide synthase 2): acts upstream of or within, IMP PMID:17112317
- dnal1 (dynein, axonemal, light chain 1): acts upstream of or within, IMP PMID:17112317
- dnal4 (dynein axonemal light chain 4): acts upstream of or within, IMP PMID:17112317
- dvl2 (dishevelled segment polarity protein 2): acts upstream of or within, ISS
- dync1li1 (dynein cytoplasmic 1 light intermediate chain 1): acts upstream of or within, IMP PMID:17112317
- dynlt1 (dynein light chain Tctex-type 1): acts upstream of or within, IMP PMID:17112317
- ext1 (exostosin glycosyltransferase 1): acts upstream of or within, IMP PMID:17112317
- fsaf1 (40S small subunit processome assembly factor 1): acts upstream of or within, IMP PMID:17112317
- fzd6 (frizzled class receptor 6): acts upstream of or within, IMP PMID:17112317
- fzd7 (frizzled class receptor 7): acts upstream of or within, IMP PMID:17112317
- fzd8 (frizzled class receptor 8): acts upstream of or within, IMP PMID:17112317
- hcfc1r1 (host cell factor C1 regulator 1): acts upstream of or within, IMP PMID:17112317
- ing2 (inhibitor of growth family member 2): acts upstream of or within, IMP PMID:17112317
- ing5 (inhibitor of growth family member 5): acts upstream of or within, IMP PMID:17112317
- inhbb (inhibin subunit beta B): acts upstream of or within, IMP PMID:17112317
- itgb1 (integrin subunit beta 1): acts upstream of or within, IMP PMID:17112317
- kdm2a (lysine (K)-specific demethylase 2A): acts upstream of or within, IMP PMID:17112317
- klf11 (KLF transcription factor 11): acts upstream of or within, IMP PMID:17112317
- lhx1 (LIM homeobox 1): acts upstream of or within, IMP PMID:17112317
- nradd (neurotrophin receptor associated death domain): acts upstream of or within, IMP PMID:17112317
- pard3b (par-3 family cell polarity regulator beta): acts upstream of or within, IMP PMID:17112317
- pard6b (par-6 family cell polarity regulator beta): acts upstream of or within, IMP PMID:17112317
- pdss2 (decaprenyl diphosphate synthase subunit 2): acts upstream of or within, IMP PMID:17112317
- prkci (protein kinase C iota): acts upstream of or within, IMP PMID:17112317
- rad51 (RAD51 recombinase): acts upstream of or within, IMP PMID:17112317
- rb1 (retinoblastoma 1): acts upstream of or within, IMP PMID:17112317
- rnf112 (ring finger protein 112): acts upstream of or within, IMP PMID:17112317
- serpina3 (serpin peptidase inhibitor, clade A (alpha-1 antiproteinase, antitrypsin), member 3): acts upstream of or within, IMP PMID:17112317
- smad1 (SMAD family member 1): acts upstream of or within, IMP PMID:17112317
- smad2 (SMAD family member 2): acts upstream of or within, IMP PMID:17112317
- smad3 (SMAD family member 3): acts upstream of or within, IMP PMID:17112317
- smad4 (SMAD family member 4): acts upstream of or within, IMP PMID:17112317
- smad7 (SMAD family member 7): acts upstream of or within, IMP PMID:17112317
- spice1 (spindle and centriole associated protein 1): acts upstream of or within, IMP PMID:17112317
- sugt1 (SGT1 homolog, MIS12 kinetochore complex assembly cochaperone): acts upstream of or within, IMP PMID:17112317
- suv39h2 (suppressor of variegation 3-9 homolog 2): acts upstream of or within, IMP PMID:17112317
- tbx2 (T-box 2): acts upstream of or within, IMP PMID:17112317
- tbx3 (T-box 3): acts upstream of or within, IMP PMID:17112317
- tbxt (T-box transcription factor T): acts upstream of or within, IMP PMID:17112317
- tbxt.2 (T-box transcription factor T gene 2): acts upstream of or within, IMP PMID:17112317
- timm29 (translocase of inner mitochondrial membrane 29): acts upstream of or within, IMP PMID:17112317
- tmem70 (transmembrane protein 70): acts upstream of or within, IMP PMID:17112317
- tp53 (tumor protein p53): acts upstream of or within, IMP PMID:17112317
- trmt61a (tRNA methyltransferase 61A): acts upstream of or within, IMP PMID:17112317
- ubn2 (ubinuclein 2): acts upstream of or within, IMP PMID:17112317
- ubtd2 (ubiquitin domain containing 2): acts upstream of or within, IMP PMID:17112317
- vhl (von Hippel-Lindau tumor suppressor): acts upstream of or within, IMP PMID:17112317
- wdr74 (WD repeat domain 74): acts upstream of or within, IMP PMID:17112317
- wnt5b (Wnt family member 5B): acts upstream of or within, IMP PMID:17112317
- ywhab (tyrosine 3-monooxygenase/tryptophan 5-monooxygenase activation protein beta): acts upstream of or within, IMP PMID:17112317
- ywhae (tyrosine 3-monooxygenase/tryptophan 5-monooxygenase activation protein epsilon): acts upstream of or within, IMP PMID:17112317
- ywhah (tyrosine 3-monooxygenase/tryptophan 5-monooxygenase activation protein eta): acts upstream of or within, IMP PMID:17112317
- ywhaq (tyrosine 3-monooxygenase/tryptophan 5-monooxygenase activation protein theta): acts upstream of or within, IMP PMID:17112317
- znf207 (zinc finger protein 207): acts upstream of or within, IMP PMID:17112317
- zup1 (zinc finger containing ubiquitin peptidase 1): acts upstream of or within, IMP PMID:17112317

Genes annotated directly: acts upstream of or within, IEA (5):
- foxh1 (forkhead box H1)
- LOC101730723 (forkhead activin signal transducer 3-like)
- pou5f3 (POU class 5 homeobox 3, gene 1)
- pou5f3.2 (POU class 5 homeobox 3, gene 2)
- pou5f3.3 (POU class 5 homeobox 3, gene 3)

Further genes annotated to more specific terms (1):
nodal1
